Ventricular septal hypertrophy
Homo sapiens, Human Phenotype Ontology gene annotations

The dividing wall between left and right sides of the heart, thickens and bulges into the left ventricle.

Identifier: HP:0005144
Synonyms: Thickened interventricular septum
Parent terms: is a Abnormal ventricular septum morphology

Genes with this phenotype in their diseases (17):
- ALPK3 (alpha kinase 3): cardiomyopathy, familial hypertrophic 27 (OMIM:618052, 1/1)
- BSCL2 (BSCL2 lipid droplet biogenesis associated, seipin): congenital generalized lipodystrophy type 2 (OMIM:269700)
- CSRP3 (cysteine and glycine rich protein 3): hypertrophic cardiomyopathy 12 (OMIM:612124, 5/8)
- FASTKD5 (FASTK mitochondrial RNA regulator 5): (OMIM:621431, 1/1)
- GLA (galactosidase alpha): Fabry disease (OMIM:301500)
- GYG1 (glycogenin 1): Glycogen storage disease with severe cardiomyopathy due to glycogenin deficiency (ORPHA:263297, frequent)
- GYS1 (glycogen synthase 1): glycogen storage disease due to muscle and heart glycogen synthase deficiency (OMIM:611556, 1/1)
- LEMD2 (LEM domain nuclear envelope protein 2): Marbach-Rustad progeroid syndrome (OMIM:619322, 1/2)
- MAP2K2 (mitogen-activated protein kinase kinase 2): cardiofaciocutaneous syndrome 4 (OMIM:615280, 1/1)
- MTFMT (mitochondrial methionyl-tRNA formyltransferase): combined oxidative phosphorylation defect type 15 (OMIM:614947, very rare)
- MYBPC3 (myosin binding protein C3): hypertrophic cardiomyopathy 4 (OMIM:115197, 1/2)
- MYL2 (myosin light chain 2): hypertrophic cardiomyopathy 10 (OMIM:608758)
- MYPN (myopalladin): dilated cardiomyopathy 1KK (OMIM:615248, very rare)
- POPDC2 (popeye domain cAMP effector 2): Cardiac Conduction Disease with or without Dilated Cardiomyopathy 2 (OMIM:621367, 2/5)
- PRKAR1A (protein kinase cAMP-dependent type I regulatory subunit alpha): Carney complex, type 1 (OMIM:160980, 1/1)
- SYNE1 (spectrin repeat containing nuclear envelope protein 1): Emery-Dreifuss muscular dystrophy 4, autosomal dominant (OMIM:612998)
- TNNT2 (troponin T2, cardiac type): hypertrophic cardiomyopathy 2 (OMIM:115195, 4/6)
